Organism: Danio rerio
Source: Gene Ontology annotations
Aspect: cellular component
Evidence codes: IBA biological aspect of ancestor; IDA direct assay; IEA electronic annotation; ISS sequence or structural similarity

Genes annotated directly (3):
- cdh2 (cadherin 2, type 1, N-cadherin (neuronal)): located in, ISS; IEA
- jupa (junction plakoglobin a): located in, IDA PMID:10456847; IDA PMID:18682726; IEA
- xirp1 (xin actin binding repeat containing 1): located in, IDA PMID:18682726; IEA

Genes annotated directly: located in, IEA (12):
dspa, dspb, evplb, jam3b, klhl24a, perp, pkp2, pleca, plecb, pnn, ppl, zmp:0000000625

Genes annotated directly: is active in, IBA | located in, IEA (5):
dsc2l, dsg2.1, dsg2.2, dsg2l, si:ch73-74h11.1

Shown not to apply (3):
- ctnnb1 (catenin beta 1): located in, IDA PMID:10456847
- cdh1 (cadherin 1, type 1, E-cadherin (epithelial)): located in, IDA PMID:10456847
- ctnna1 (catenin alpha 1): located in, IDA PMID:10456847

GO term: desmosome
A cell-cell junction in which: on the cytoplasmic surface of each interacting plasma membrane is a dense plaque composed of a mixture of intracellular anchor proteins; a bundle of keratin intermediate filaments is attached to the surface of each plaque; transmembrane adhesion proteins of the cadherin family bind to the plaques and interact through their extracellular domains to hold the adjacent membranes together by a Ca2+-dependent mechanism.
Identifier: GO:0030057
Synonyms: macula adherens; spot desmosome
Parent terms: is a cell-cell junction
